Organism: Homo sapiens
Source: GTRD 20.06 (part 1 of 2)
Method: at least one ChIP-seq meta-cluster of the factor in the promoter, -1000 to +100 bp from the transcription start site

Bound genes (5741):
LOC100996437, DPH7, AC084871.1, TMEM140, UQCC6, TZMP1, VNN3P, RBBP6, SGK1, B3GAT3, PLAAT3, IFT88, SDCBP, HNRNPH3, MIR4669, TACR1-AS1, NANS, ZNF212, ENSG00000179362, NOMO3, PBK, TXLNA, BRI3, ENSG00000278144, RND2,
RBM22, ENSG00000216523, ACOX2, NHLRC3, HECTD1, SREBF2, CDK5RAP2, ENSG00000267002, RHOF, GTPBP8, TMEM259, NPDC1, PRDM10, GRM2, FBXL18, RBP4, AL121790.2, PDE6D, TIMM44, PEG10, NET1, ADAP1, CREBZF, STOML1, DNAJC25,
LRRC8A, NPHP3-ACAD11, PPARD, APBA3, DCUN1D4, POLE4, ENSG00000254854, ENSG00000269038, MBL2, ETNK1-DT, LINC02259, ENSG00000279939, ENSG00000225969, AC008438.2, PDE4C, VRK2, BABAM1, POLR3B, SMC3, PHKG2, MRPS14, BRICD5, ZNF706, GDF5, SMAD7,
RBM33-DT, AC068389.2, UGDH-AS1, NKAIN1, HERPUD2-AS1, HSP90B2P, SERTAD2, MIR4317, AC084018.1, LTV1, RPL37P1, ACSM3, BCKDK, IFT74, ACSL6-AS1, FKBP4, THOC2, ATP5MK, ZCCHC10, ENSG00000246889, FITM2, CDKAL1, GAN, LINC00680, MIR1302-3,
CTSD, PPP1R15A, HIKESHI, ANP32B, LOC284788, RNU6-564P, ZFYVE27, COG1, SUPT5H, PRKCE, PRMT7, TMED10, SH2D6, LINC02280, MRPS7, ENSG00000279407, MYPOP, MATCAP2, RPL36P17, ASPSCR1, ITGB1-DT, ZDHHC5, TMSB4X, ABT1, STYXL1,
SELL, PDZD8, NAA16, ENTPD1-AS1, SMG6, BAIAP2, UBXN6, ZNF252P, JMY, H2AC14, CPSF2, REEP5, GCGR, ENSG00000222604, ENSG00000282996, SAMD14, CDIPT, ZNF8, ENSG00000241416, STK26, NLRC4, WDR24, API5, ELOVL3, ALDH3A2,
HTR7P1, PTTG1, RAD52, MAML2, ENSG00000259579, CST8, PSME3, RNU6-433P, DUSP26, ENSG00000279320, ZNF580, ENSG00000274760, LINC02984, RNU5F-1, CLHC1, CALHM2, UBN2, GPR82, ARAF, DDX19A, BHLHE40, ENSG00000251131, DGCR8, PSMC5, ACY3,
TCAF1, FUBP3, TMEM242, LINC-PINT, EIF4EBP2, TIA1, LOC124900372, ENSG00000259573, ENSG00000271495, ANKHD1-EIF4EBP3, WDR93, ENSG00000279257, NDUFS4, ENSG00000260927, TTC7B-AS1, GCNT2, ACOT2, ZNG1F, WDR47, CLK2, C5orf22, SLX9, TMEM68, COL27A1, EYS,
PFKFB2, ENSG00000226658, ANKS1B, KCNB1, VSTM2A, METTL18, AL139230.1, STEAP2, CCND3, SNORD55, PCM1, ENSG00000251322, LINC02288, MBTPS1, AC015849.2, ZNF426-DT, AC068205.2, AC079305.1, BX284668.6, LRRC75A, WWP2, RBBP8, SRFBP1, GNG4, SSBP3,
AC015871.4, ZBTB40, CHD2, AC008443.4, ASPH, AC097358.2, NSL1, ZRANB3, ADCY9, ZC3H7A, SRP72P2, HPD, UTP14A, CDK5RAP3, RMDN2, FAM168A, OVCA2, ENSG00000282804, INKA1, CTDSP1, ATR, H2BC5, AVPI1, NOTUM, FAM81A,
TFB2M, RAD9B, PRPSAP1, STX18-AS1, POLR2J, ABLIM3, CCDC175, CCNJ, RRN3, AC015795.1, PRMT2IP, ZC3HC1, FBXO4, AKT1S1, CPSF4, SNORD45C, UBE2G2, HEXIM2-AS2, SAP30, GOLT1A, MARCKS, LINC01547, ACSL5, LAMB1, LGR5,
DMPK, AFMID, ABCB7, RNU1-1, STAP2, ENSG00000283228, HFE, NOP53, STYK1, RPL21P43, UPB1, CDC37L1-DT, SMG8, FAM20C, MXI1, PAPOLG, TLCD1, TMEM91, FRMD3, PAFAH2, MRPL20, RPL24, RPL21, ELP2, MAP4K3,
PALM3, GRHL3, ENSG00000111671, ENSG00000133961, SEC22B, CLTC, GPRC5C, ZNF550, C1orf53, FAM86KP, MICA, THAP10, PPP1CC, GRIA3, ABCC6, GRM1, SFN, PLGRKT, AC010319.5, ENSG00000272172, COBLL1, LY6G5C, ALCAM, CRBN, TAX1BP1,
ACACB, GNAI2, LPXN, POLR3D, CELF1, CSNK1G1, RASGRP1, CEP350, INTS8, HIVEP1, H4C16, CABIN1, TMEM45B, PLAGL2, LOC124904072, AC009133.2, AL139412.1, POLR1B, SYNGAP1, SPATA6L, PRCC, PLEKHA3, RBM20, ACTN4, PRKACA,
MIR548AQ, AL691482.3, JKAMP, ENSG00000230570, FAU, PPP1R35-AS1, ENSG00000159216, KBTBD6, VTRNA1-2, TNRC6C, TTC13, TTBK2, TOP1MT, LINC01012, RBM4, ENSG00000261071, FAM237A, WWTR1-AS1, GOLGA5, PFKM, ENSG00000242073, GCC2-AS1, AFAP1, CD72, PPP1R1B,
C19orf73, SPTLC2, SPATS2L, DNALI1, MIR4421, AFF4-DT, ENSG00000259826, ARRDC2, ENSG00000248050, AL691403.2, RFXANK, PRIMPOL, NUSAP1, TP53, NPLOC4, DDX18, TREX1, WDFY1, AC009126.1, NKAPP1, SGTB, MCAM, CTNND1, UNC13C, AC126696.1,
ZNF668, FAM171A1, PARL, KIF2A, MRPL49, AL645941.1, TMEM214, ENSG00000273674, SOCS3, TLN1, PADI2, SLC35B1, DIS3L, MIR6508, AC006116.6, PKM, RABGGTB, PDGFRB, FAM13A, ENSG00000229334, ENSG00000225105, ENSG00000264066, ENSG00000271040, DYNLT4, PLXNA2,
RNA5SP158, CLTA, SNHG7, PUS10, AHNAK, CLCF1, CEBPB, RBM18, CELF3, ENSG00000274269, SUCLA2-AS1, PPAN-P2RY11, TUBB6, PDLIM5, GVQW3, SCARNA2, PACSIN2, MED4, CDK13, GABPB1, NOS3, MTR, SACK1D, APOA1, ALAS1,
ZNF629, SRSF4, C1QTNF6, CPSF4L, TMEM67, SLC25A42, RIPK1, PURA, CNPPD1, PIANP, ENSG00000249112, ME3, LZTS2, CDC42EP4, DNAJA1, TBCC, ENSG00000260342, AC016738.1, GTF2IRD2P1, SLC2A4RG, APP, BARD1, MIR148A, LPIN1, RAN,
ENSG00000266997, ZNF165, ZBTB45, REX1BD, BBS1, UBA1, MAPK4, OTUB2, TRBV8-1, SLC43A1, CHST13, ALDH18A1, TESK1, MKLN1-AS, PRKAB1, TGFA, CORO7, ENSG00000272721, MGAT4A, RHOG, PLEKHG3, ALDH1A2, H3C12, U2AF1L4, ENSG00000244513,
TEX2, AC083900.1, GIPC2, ADAMTSL4, GLE1, NAA35, KLHL22, ENSG00000225098, RBX1, LOC124903629, LINC01586, NAPB, LOC105372295, ATP8B3, FAAP100, DICER1, SAPCD1, LINC01553, CNN1, MED24, RAB1A, PRKAR2B, HAND1, TBC1D12, SMARCC2,
AL137856.1, GLI1, FNDC3A, PCF11, NUDC, RAB27A, VDAC1, NECTIN1, PDHX, LARGE1, LYPLA2, GSN, NPHP3, TMEM38A, ENSG00000184220, SLC3A2, PSMB4, EGOT, MAPK11, AC067930.1, ZNF185, ENSG00000272657, PCNA, MYRF-AS1, FNDC3B,
WAC, NOX4, ST7L, FBXL9P, NCBP2, TEAD1, ANKHD1-DT, TYW1, HEY1, NOP56, SSBP1, TAT, ENSG00000258504, RXRB, PAH, LOC124904634, DBT, FOSB, SRSF3, ENSG00000259409, USP8, RGS3, SERPING1, RN7SL521P, VPS37C,
ADSS1, HPDL, ATP2C1, OSGEPL1, PTPRJ, ATP6V1A, RNVU1-15, AC090607.5, RNU2-17P, TMEM252, CD300LG, SBNO1, CKLF-CMTM1, LRIG2, RBM12, ITGA9-AS1, PGM2, AVIL, LINC02754, GALNT5, BFAR, BCAR3, CNTRL, SLC39A11, CREB1,
DLGAP1-AS6, AC090844.2, NEK7, AC109322.1, DCAF6, TMED7, PRDM11, LACTB2, OXA1L, PDSS2, PLEKHA8P1, EBAG9, SETD9, NYNRIN, MORC3, ACBD4, PLXDC1, NDUFA12, RBM45, TBC1D16, MAP3K20, NCOA5, BBIP1, ENSG00000224579, CSGALNACT1,
APOO, TACC3, SUB1, MED14, ZNF449, ST3GAL1, SPICE1, PRRC2B, HEBP1, LOC105370777, ARSG, ENSG00000255254, CNTLN, AC012615.1, AKT1, LINC03048, AC110769.2, GXYLT2, TMEM50A, CLDN14, QRICH1, SYNE4, PNPLA6, FOXN3, AC009133.4,
EIF4E2, MIR5707, MIR4726, RNASE11, HYAL2, ZNF420, PRKAG1, PHLDB3, LINC01396, NPHS1, RANBP3-DT, CALM3, PGD, NCBP2AS2, CHCHD7, TUBGCP6, ZC3H11A, DYNLL1, AKR1C1, RPLP1, GON7, SFPQ, ENSG00000164616, U2SURP, SCNN1A,
LOC101927702, DPF3, ASXL1, ENSG00000269637, SPARCL1, GATC, ELMOD1, PPP1R9B, C11orf52, MIR9-3HG, GLRX5, LOC124907890, STX5-DT, SNRNP35, ARHGEF26-AS1, UGT2A3, GSE1, TMEM202, ADM, STYX, ENSG00000239969, C5, ENSG00000237490, SLC39A4, DDOST,
ANKEF1, ENSG00000275688, STX17, CMTR2, OSBPL10, PXT1, SPRED2, NDUFA6-DT, TRIM4, SMDT1, SLC66A3, RPL38, ENSG00000281126, KMT2C, RWDD2B, ATP6V1G2, ABCD2, AC245060.6, GAB1, NAA80, NAT10, ENSG00000004866, RNF19B, RPS15, PRDM8,
PDPR, SVIL, SERPINB9, DSCAML1, AC002310.2, PPP1R3C, ENSG00000257252, FGD4, PSTPIP1, ENSG00000198948, LOC100128362, ELN-AS1, CST5, CHCT1, MDP1, RFESD, AP001432.1, IGF2BP3, ANKRD1, PDK2, AL355001.2, E2F4, LGMN, AL008635.1, RN7SL832P,
RSF1, PI4KAP2, PCK2, S100A4, SLC39A3, DARS2, SPON2, RPL36A, SYT17, MNX1, AKNA, SET, BZW1, WBP1, TNFRSF12A, HIP1R, RAB11A, INTS12, AL034349.1, SMLR1, LUC7L, CFAP36, WDR81, AKAP3, ITGA2B,
OSBPL7, ZNF286B, VPS72, ECI2, ENSG00000227271, GEMIN7, SLC35A3, ANKRD17-DT, USP7, SPAG9, HSP90AB1, PLK3, C8orf33, TM9SF3, MSL2, ENSG00000258674, PLEKHA6, HIPK1, ENSG00000231988, PHACTR2, MCM3AP, COX20, RFX2, CRACD, HAL,
DTNA, RNU5D-1, ENSG00000253428, SORBS2, TNNT1, KCTD3, TDP1, MIR3180-4, OLR1, MNAT1, CNPY1, ACAP3, YRDC, PLCD1, H2BC8, AC092265.1, DPP9, ENSG00000186854, UBE2L3, GAMT, KPNA4, ARHGAP31, ZNF3, ZCCHC8, AL354892.2,
SEC31A, AL645939.4, USP2-AS1, HYCC1, CRYZ, RNF145, HOXC10, MRTFB, SOX5, AC015967.1, ATG16L1, ENSG00000266955, IDUA, LINC00358, MVB12B, GBA1LP, TLCD2, IPCEF1, AL355870.1, NDUFAF5, ENSG00000259943, REG4, NECAP2, Y_RNA, ENSG00000236269,
FNTB, PPWD1, ENSG00000255966, SNORD3J, FAM120B, RPS6, QSOX1, ZNF608, RFFL, CLU, KLF5, ACTR3, TOB1, PCLAF, NME5, ABHD8, H2BC3, PPFIA3, ZNF827, ENSG00000255267, PUDP, PRH1, GLULP1, DUSP10, MIR3912,
AP000769.2, DUSP6, GNPNAT1, SCAF11, MIR762HG, ENSG00000255585, SSTR5, ASF1A, TAF2, ADGRA3, CXCL13, ARHGAP18, RN7SKP114, UGDH, EIF1AD, SH3YL1, TXNRD1, CDC23, NHLRC1, MAP3K11, CCDC92B, TTLL13, ENSG00000268186, FAM228B, RPF1,
PDIA5, BOLA1, LEMD2, CCDC71, ENSG00000225880, RPS25, IPO11, RNA5SP19, ENSG00000259053, IMMP1L, BRME1, PIPOX, SLC25A3, VTRNA1-1, IL17RC, LRRC75B, HIBADH, SKIDA1, MED31, ENSG00000225746, NFKBIZ, YWHAZ, HTR1A, MDC1, FZD6,
BPHL, AMBP, GPR137C, ENSG00000283196, EOLA2-DT, SERPINF2, LOC124903100, EEF1E1, RAB7A, COL6A4P1, KLHL5, ENSG00000213160, WDR11-DT, REL-DT, AGO2, PLEKHH3, SDK2, FGFRL1, DHRS4, TPRKB, PRODH2, APLP1, RPS2, ATF6-DT, MRPL40,
AC009403.2, PSMD10, NBR2, NR2C2, ENSG00000258620, NQO2, CDKN2D, PSCA, LINC00339, LINC02985, DRG2, RN7SL688P, PLPPR1, MARK4, EVI5, SHANK2, ENSG00000255508, ZNF8-ERVK3-1, CENPQ, ZNF564, NOL3, ZFYVE16, NOL4L, ENSG00000245156, GRIN3A,
DRC4, ATP7B, SLC25A25, APOA5, FDXACB1, CDKN3, OTUD6B, NR1H3, PISD, ANXA2, DVL2, ATXN2, IL11, CROCCP2, ACOT12, USP34, SOCS4, PHACTR4, LMF1, NR3C1, DNAAF3, CENPN, RN7SL346P, MRPL28, RN7SKP175,
ANKRD39, ENSG00000279883, PCED1A, SKAP2, MTERF2, PXMP2, MIR301A, RAPGEF5, ENSG00000267110, CD276, H2AC6, CLUH, OBSCN-AS1, ZNF398, HDDC3, LANCL2, ZNF569, BKGD, CITED1, OGDHL, HPR, SLC75A1, ITK, ANKRD11, ENSG00000256030,
UBE2D3, TSPAN14, AK3, ZNF473, RAB5IF, RETREG2, ATAD3A, LOC124901355, HIGD2A, ARHGAP33, TRPT1, BIRC7, ENSG00000232757, RFK, RNU6-728P, SEPTIN10, CCDC125, SNORD13, ENSG00000270876, SNORC, ENSG00000272384, RAB15, LTAP1, ZKSCAN3, ZNF280B,
SERPINB6, TRADD, TEX10, TPT1, TXNDC17, PKD1P6, SERPINA7, ARHGEF9, DUSP16, AC006960.3, NFIX, SNHG1, SH3BGRL, PTEN, TMEM87B, ZC3H10, MEF2C, ARHGEF10L, AXIN2, MIR7973-1, DMAP1, SAP30-DT, YME1L1, EIF4E1B, VPS29,
NINJ2, GADD45A, MCAT, METAP2, TICAM2, CDK5RAP1, POP4, CRK, PABPC1, PSENEN, PBX1, NOP10, TMEM79, ENSG00000261970, DDX11L5, RRAS, ENSG00000124593, GTF3C2, SIRT5, MSRB2, CBFA2T2, BTBD19, RC3H1, C9orf43, CELSR3,
CALCOCO1, DFFA, ENSG00000229666, EPRS1, PA2G4, XRCC4, AP1S1, TMEM139, CDKN2AIP, AC012508.2, DSP, KCNB2, ENSG00000268790, DCAF4, HSPH1, ENPP3, EPHB3, SNHG11, SCGN, PCSK1, AIFM2, S100A11, AC008121.2, MRRF, NOC3L,
RSBN1, EHHADH, ZWILCH, BOD1L1, CBLL1, RPL23AP21, PLPP6, RELL1, ZNF106, GARNL3, ENSG00000225292, ENSG00000228274, TIMM50, MIR4727, SPDEF, ANKDD1B, HNRNPU, ALKBH5, ZNF236, IGFBP1, ZFHX2, SCN3B, TTC19, LOC102723305, SRP14-DT,
MAPKAPK5-AS1, KCNF1, SLC71A2, TPST1, ENSG00000226242, ABHD12, AP002761.2, AP001172.2, DDN, NAV1, AFAP1L1, AL162595.2, EXOC6B, LINC02028, SVOP, CCT8, ENSG00000275645, HNRNPA1, RBM23, ENSG00000260735, SLC25A38, PHLPP1, PARP2, ENSG00000279901, CA8,
JSRP1, ENSG00000279673, HADHA, AGMO, KRT18, MRPL1, ENSG00000260851, TMEM72, AC011445.2, F8, SAFB2, SPSB1, ENSG00000228507, GUSBP2, CHODL, RGS14, PPP1R1C, AC093627.3, H2AC21, COMMD5, CXorf58, BDH1, SARNP, C1QL4, PNPLA1,
ADAMTSL5, RPL36A-HNRNPH2, MAMDC2, SLC9B2, R3HDM2-DT, RPS27A, LOC105371083, KIF5B, RBM27-POU4F3, ZNF781, ENSG00000215483, SNORA13, ENSG00000259984, SUSD1, ITPR1-DT, LAP3, YJU2, ANAPC16, HINT1, SETBP1, SEPTIN1, RABEPK, AL121906.1, HAUS6, ENSG00000255432,
TJP1, ENSG00000257622, ENSG00000283245, NUP62CL, TUBG1, ZCWPW2, RCHY1, IL1R2, AC027449.1, ZDHHC4, DRAP1, VSIG10, CRYZL2P-SEC16B, GGT1, ODAM, AL354861.3, C3, APOB, CBS, ENKD1, SNHG17, CXXC5-AS1, SCAND3-AS1, SH3TC1, STT3B,
PTPN9, FAM174B, MC1R, MRPL39, ZNF461, ENSG00000244255, ENSG00000223725, ENSG00000254601, EXOSC3, SLC7A9, CILK1, DRAM2, SIX1, EFNA4, MRPL13, CFAP20, MFSD1, PFDN4, PLCD3, NEURL3, DHX34, MAN2C1, TMEM231, CBX6, HEATR5B,
RNY4P10, UTP18, LINC00485, NME1, ASGR1, PRDX2, AC008440.3, CCNB1IP1, ENSG00000246250, ST20-MTHFS, SNORD50B, DNM1, HCG15, ZSCAN26, PRICKLE1, PCDHB2, GOLIM4, CD164, ZCCHC2, DMC1, INTS6, TMBIM1, WDR4, ODR4, TADA1,
EPO, MAGI1-IT1, TMEM219, LINC01820, XG, NR2F2-AS1, NIPBL, FBXO31, PHTF1, ENSG00000260430, LOXL2, SNTG1, NEK6, FEZ2, AL031665.2, ALKBH3, ARPC2, UTP23, MSH5-SAPCD1, FAM135A, AC078883.2, FAM117B, ENSG00000196433, VCF1, PPP1CA,
INO80B, MIR5093, ENSG00000237494, AXL, EDA, H3C6, HNF1A, NOSIP, PLAG1, PDE4B, ENSG00000259522, LDLR, ZNF350, LCK, EEIG1, SEC23A, OR7E14P, ARL4A, KDM3A, MRFAP1L2, SH3GL1, PTCD1, ACSF2, TNS3, HGD,
VPS4B, PFN1, AQP7, ST7-OT4, SMAD6, AL132857.1, IPPK, KYNU, SEC62, TBX6, HNRNPUL2, ATP1A1-AS1, MYL6B, VTRNA1-3, PSMA1, AC092944.1, TMSB10, LPP, TBC1D8, FSIP2, RTN4, SCYL2, CZIB, AC027688.2, DUSP15,
CMTM3, AC108134.2, PPP2CB, BORCS7, FKBP10, MAML3, C1D, MBTD1, ELMOD3, TGFB1I1, IGHMBP2, GYS1, PAXBP1, FXYD1, AC008608.2, ENSG00000214265, AL133481.1, PFKFB3-AS1, ZNRF1, H2AZ1, RBSN, MUSK, ENSG00000272259, UBL7, CSMD3,
ANKRD12, H6PD, ENSG00000235848, LZTS3, TYRO3, RAP2C-AS1, ENSG00000258017, HNRNPF, TMEM178A, LINC02324, CNST, AC104695.4, ENSG00000212127, TECR, MATK, MBLAC2, GPR137, TMEM167B, DNAJC25-GNG10, UGT2B4, EEF1AKMT2, SORBS1, NUP153, MFAP3, MIS18A-AS1,
PBX3, APOL2, FAM110A, CARM1, TSEN54, KIFC1, CDC37, ZKSCAN4, LINC03100, DMTN, ENSG00000213946, MTERF4, LINC00240, POLR1C, NOL7, PSD3, ENSG00000213204, NCOA4, ENSG00000236168, VPS18, SNHG25, ZMAT3, HEXA-AS1, CCT6A, VN1R11P,
ADRM1, SPRY1, AC092140.1, RNASEH1-DT, MTAP, CDK11B, CARS2, STEAP1, ANO10, CST3, FKBP14, MIR7-3, ELF1, CCZ1, ZNF451, GALE, TPI1, FMC1-LUC7L2, NDC80, ENSG00000265293, KLHL7, AHCY, DAPK2, CATIP, PON3,
SRSF9, ITPRIP, XTBD1, ZNF143-AS1, AL365356.3, PSMD11, DDX17, JAGN1, KRI1, C6orf89, SNORA60, SLC12A5, NBR1, AC027601.3, ZNF529, C6orf120, HS3ST2, ARNT, PNRC1-DT, ENSG00000233975, CRPPA, UPP2, HNRNPH1, MSL1, POLE3,
HERPUD2, PIDD1, LINC00216, MED7, PKP4, UAP1, SKP2, C14orf119, ABALON, TUBB8P1, DEDD, PSD2-AS1, PIK3R1, SLC44A1, RSBN1L, ENSG00000230658, COASY, CYP27A1, PPRC1, BCAT1, LOC124904917, TEFM, PRKCZ, H2BC4, ENSG00000196741,
TATDN1, SMARCAL1, AC131235.3, TCF7L2, NFE2L2, MMP26, ATF5, GPAT3, EOLA2, ZNF628, AL117378.2, NDUFB6, G6PC1, NFAT5, TSPAN1, ANKRA2, SOCS6, ECE1, MAGOHB, KDM2A, ALDH3B1, EXOSC8, EXPH5, LRRC28, DHH-AS1,
ALG5, MIR4258, KIAA1217, TRBV13, LINC02763, ABI2, MTA3, ENSG00000280020, AL357033.3, NUTM2A-AS1, SDF2, POLL, ANKRD20A5P, PUM1, DDX56, ABCC2, ZBED3, UBQLN1, ENSG00000248926, NUMA1, GRN, DNAJB1, MRPL19, ANKRD13A, FBXL14,
HAGLR, CAPNS1, AD000671.3, RTN4RL2, STK32C, CSTF3, RPSA, NUP50, AP3S2, ADSL, SLC25A18, ABHD11, PIK3R3, SLC22A11, POLI, TRAPPC6B, RBPMS-AS1, POLR3G, KALRN, SREBF1, ENSG00000227036, ENSG00000276386, RNA5SP89, CIAO2B, DNAJC24,
LMO7, ENSG00000267239, JAML, KPNB1, ITIH3, KIFC3, ZDBF2, TAF6, F12, FYCO1, NAXD, NFKBIA, HIST1H3B, ATG2A, MIEN1, RNPS1, ENSG00000228350, FLNB, RNF19A, CRYM, MAP4K3-DT, PFDN1, CNGA1, SART1, MBNL3,
ENSG00000187534, GTF2IP12, MRPS2, MBIP, DNAL1, MCL1, SEZ6, KANSL3, TUBA1C, AC092119.2, TGFB1, SLC2A1-DT, BICDL2, TMED2, FKBP2, HSD17B11, ENSG00000278050, ENSG00000278999, UROS, DBF4, ZNF689, SLC25A16, MED15, OAT, RBM15B,
CDK19, RUSF1-DT, CDV3, AP3B2, ZEB2-AS1, AC023790.2, AC004233.1, AL031432.3, NBAS, TAS1R1, INTS14, FRG1CP, SLC13A3, DACT1, ABCB9, MIS18BP1, RPL32P27, AL359915.1, RALGAPA1, ZNF251, ZNF416, ENSG00000216331, PPIH, RNF44, COQ5,
ITGA3, ENSG00000224032, BBS5, PXK, GIGYF2, POLDIP3, MRPS23, PSMF1, ENO1-AS1, CFAP418, CSNK1D, AL359880.1, MIR4522, P2RX6, ENSG00000250508, DENND4A, CCDC86, SLC27A5, ENSG00000258186, BRI3BP, HS3ST3B1, S1PR5, TSSK3, LOC102724220, HMG20A,
CES1, H1-10, MED23, CHMP3, ATG4C, TBX10, LRRC27, HSPA5-DT, ENSG00000244167, BRPF3, CDC25C, TCIM, ENSG00000249679, CLDN1, ENSG00000260498, ENSG00000203441, LOC101927344, ITGB1, AC118658.1, CCDC40, CKMT2-AS1, INTS10, RASSF4, MAP2K1, TSHZ1,
PLIN2, OSR1, ATOH8, TNFRSF1A, MLLT3, ALDOC, RDH13, INTS7, ENSG00000267120, ZSCAN10, MYADM, ENSG00000266973, GID4, AC092720.1, ADAM19, TUBA3FP, VWA5B2, BMF, CHP1, NUBPL, TCIRG1, B4GAT1, CRLS1, DCLRE1B, U62317.1,
TXN, SEL1L3, JRK, SRRM3, UBAP2, EPOR, MAFG, KHDC4, ZNF768, ENSG00000233396, GUCD1, CISTR, COL9A1, DCAF16, ORMDL3, CLDN6, TMEM250, RNF111, NFKBIL1, AL109954.2, ENSG00000279663, FRAT1, AL451085.1, TRMT61A, ZNF280D,
SYNGR4, NIBAN3, TAGLN2, VDR, SNORD54, LINC02920, ZSCAN16-AS1, ZNF30, SKA1, TRIM50, ARL6IP1, CCL20, YIF1A, TATDN3, SYNE3-AS1, ENSG00000217897, LPCAT4, SRSF11, MAGI2, DUSP3, FMO5, EPS15, CUL7, SMCO4, ATN1,
TFPI, TMED6, RPS2P32, IKZF5, GTF2IP9, PGBD5, PGAP3, IKZF3, ZNF33A, ACIN1, HSD17B12, ASCC1, MRPS18A, IDH1-AS1, TET1, ENSG00000263370, GASK1B-AS1, ENSG00000264300, ENSG00000283219, AFG3L2, AC069120.1, FAM47E, RBM27, RBM48, AC022146.2,
FAM13B, MIR5708, LINC01271, PIKFYVE, PSMA3-AS1, ROPN1L, AC245014.1, NKIRAS1, SCNN1G, LDAH, YPEL2, ZGRF1, UBA6, SLC46A1, NPTXR, LINC00112, USP4, CALM1, ZBED3-AS1, PCBD2, PPP1R35, MTIF2, AC137630.3, UBOX5, ANKHD1,
ERCC6L2, LINC01728, LYZ, CNOT11, ITPR1, POMP, AC009088.2, ENSG00000256966, UNC93A, PDK1, FABP1, BRAP, NOLC1, ENSG00000158169, ZNF547, MGAT5, RSRC2, OBI1, RNF41, HIST1H3C, TRMT13, APPL1, AC025165.4, ARHGAP11B-DT, FEM1B,
PEX5, CALR3, NDUFB9, LINC03065, ZNF581, S100PBP, ABCA5, PRPF8, EFNA1, ARB2A, TTC28, SCTR-AS1, DHRS2, LRP6, ZNF646, MIR4519, C17orf100, RMRP, LMBRD1, ENSG00000182057, FTH1, PRR5, ENSG00000263809, FSD1, ZNF524,
RPL23AP79, ENSG00000257303, SLC33A1, IFRD1, ABCA3, ACY1, CERT1, CEACAM16-AS1, HDAC11-AS1, AC018521.3, AJUBA, RBFOX2, AC064807.3, ENSG00000237879, AP001107.3, AP4E1, LINC02243, TOGARAM1, ZCCHC4, EML2, ISLR2, H3P41, TCEANC2, PDE3B, TMEM181,
RTN2, ENSG00000234690, ZNF431, ZNF436, STIM2, TAMM41, LINC00528, NBEAL1, MTG2, RAB21, CCT3, ZMYM4, KCNN2, PFKFB4, AL357314.1, SLC26A10P, ACOT13, PAM16, AC005972.1, SLC22A9, TDP2, PDZRN3-AS1, MYO1A, NRG2, UBE2V1P4,
CFLAR, SCAMP5, RPS10, SAMD10, ENSG00000234678, FLI1, LGI4, MRPL55, RNF6, HIP1, DNAJC16, ZNF48, ZFP14, DENND2A, EPB41L5, NCEH1, KIF13B, BNIP2, UGGT1, SC5D, SMPD3, LRSAM1, HMGB1P7, BTBD3, ZNF572,
AHSA2P, LRRC49, HEXIM1, UPF1, CCL16, GPC6, PIGG, OSMR, SEC14L1, WASHC2FP, HAVCR2, VAPB, SNORD5, LINC02166, SNAP23, NPR1, BAZ2A, FBXO28, GOLGA1, TRAPPC4, ELOVL1, SZRD1, ENSG00000234816, CYBRD1, ENSG00000259088,
RBM33, CASP9, APPBP2, STIP1, NDUFB7, RPL4P6, VPS25, ACTA2, ZNF26, MAB21L3, ENSG00000263884, METTL9, HSPE1, TCP1, PCBP2, ZNF821, PKDCC, STAT5B, CWF19L1, AK4, CYBA, ZNF747, ZNF425, TTC5, RNU1-6P,
LOC100289230, EFEMP2, ENSG00000279584, SF3B1, ERC1, AP001198.2, CDKN1A, ENSG00000281311, ENSG00000280440, PTPN11, VPS16, NELFA, HMGXB3, ABCA17P, DENND3, RB1, ENSG00000250678, TRBC1, ENSG00000283352, ANKRD55-AS1, SLC27A4, FBXL17, NFKBID, NDUFA9, EBLN3P,
BCAS2, RIN1, ENSG00000245910, RASGRF1, CEBPA-DT, FBXO45, CCDC137, NMNAT1, SNCB, SNORD27, FSAF1, H2BC17, ZNF532, CNRIP1, LOC100505985, TMEM129, DDAH2, TBCK, IQGAP3, CTTN, CCDC12, HNF1A-AS1, DTD1, RAD21-AS1, NME6,
DHRS4-AS1, ABCG2, AC099508.1, ATP6V1D, ENSG00000253603, RN7SL377P, EIF3F, ENSG00000220804, MAML1, SPIDR, SLC66A2, RNF38, LOXL4, CHKB, FKBP3, RBM4B, NRIP1, CYREN, ITGB3BP, ZER1, AC010761.6, KBTBD2, ERVV-2, B3GNT7, SSUH2,
HOXB5, NDRG1, RNU6-883P, TRAPPC3, ZCCHC9, MIR3928, RUBCN, SLC39A14, TJP2, CYP51A1, SYT4, MAG, TGIF1, POLR2C, IER2, AC068888.2, NAA20, PRKCZ-DT, ENSG00000257135, ALB, ALDOA, GTF2A1-AS1, PGCKA1, SMTN, ENSG00000228393,
AC010205.1, CYB561A3, AAMDC, PINK1, PMS2CL, AC004233.2, CHD3, SLC2A1, ASXL2, ENSG00000279774, MMRN1, WDPCP, INKA2, AL158207.2, CCDC9, EXOC3L4, RPH3AL, NDUFS3, RBM28, SRARP, AL353708.1, AL645608.1, DHODH, KMT2D, GCH1,
RNF130, FRG1-DT, AL360270.3, DKK1, AC012313.9, ENSG00000265758, MBD1, RNY3, FAM220A, AZI2, ARHGEF7, ENSG00000280607, SSTR5-AS1, CACNB1, PRICKLE3, CCDC14, VCAM1, ZNF491, PEX11A, MRPL34, CTSC, C20orf203, SLC5A10, MLLT1, MCMBP,
IRF2-DT, MTERF3, STX10, ENSG00000261717, AC022706.1, HMGA1, ENSG00000236352, HPS4, MAP3K8, CETN3, PDCD7, CPLX2, MIR193BHG, FTSJ1, AL353732.1, FUT5, QTMAN, AKR1A1, HHEX, SUCLA2, RPS20, RPS20P29, DNAJC3-DT, BACE1, ACSM1,
EVA1B, ITM2C, TACSTD2, TANK, USP14, PGDP1, SSH2, GSTO1, IL40, HTR5A, TIPIN, ENSG00000255513, MAPKAPK3, ADAT2, MEP1A, SYDE1, SENP1, SDE2, RNVU1-28, DMTF1-AS1, IPO4, ARK2N, ENSG00000230084, C1orf105, BRD3OS,
YIPF2, SLC2A9, ENSG00000267750, CMPK2, SPRY2, ENSG00000273724, RAE1, CCDC154, GGA3, PPP1R1A, HLTF, GSDMD, ENSG00000248275, CPN1, TLK2, ZFAS1, GPATCH11, LLGL2, FBXO6, CLYBL, GATAD1, ANLN, RBBP9, TYW1B, AC068205.1,
TGM2, CARD10, LOC124900275, TNFRSF19, ATL2, MKKS, ENSG00000253582, AC010719.1, RPL13A, DDX19A-DT, SRPK1, ENSG00000262772, NR0B2, INO80E, MITD1, METAP1, AC025442.1, SGTA, NDUFS5, ENSG00000257878, PRKD3, GLTPD2, NDUFA6, LOC100130612, CDKN1B,
YARS1, POLR2J4, RRAGA, USP39, MRPS6, MYDGF, CAMK1, CRYAB, LARP7, MORC2, ENSG00000261459, ARV1, SF3A2, PDZD11, FNDC10, PHF10, LPCAT3, GUSBP1, DNAAF6, SNX15, DLG4, EEF1A1P45, G2E3P1, FADS1, USP9X,
APOH, ENSG00000228432, HMGN5, RPGR, TNFRSF10D, RHBDD2, MTERF1, MAGI2-AS3, RERE, SFT2D3, HACD2, UNC5CL, AURKAIP1, MYL12B, SNORD42B, ARHGAP23, TRIM46, ENSG00000225650, PTPRS, RPL32, NOXA1, IGLV1-36, ASXL3, ENSG00000267084, ENSG00000279852,
STRIP1, AC073896.4, DNAJB13, ZNF19, TYSND1, SH3D19, BCL2L1, METAP1D, PLXDC2, RPS26, SLC34A1, LHX6, AC018761.2, CLK3, CIT, MMUT, CHMP1B, USP40, TCF12, DET1, PPP1R12C, AC027307.1, LIN54, ADGRB3, TENT2,
RANGAP1, GLMP, FAM117A, TMEM45A, PPP1R3E, EPSTI1, LRRC7, KDSR, HNRNPLL, RPS4X, FO704657.1, RAD9A, HNRNPA2B1, WWC1, RNU4ATAC, FMNL1, STT3A, PEX19, KMT2E, UPF3A, AL031848.1, ZNF888, SRSF1, GREB1, CLK4,
ENSG00000276302, RBPMS, FAM3B, CCNYL1, ZNF862, CCR5AS, LOC101929698, CDK14, KDM1A, SLC25A10, GABRE, RAB30, FYN, PSMC3IP, ENSG00000259349, ENSG00000265257, ZSCAN31, SLC12A1, LINC02098, ZCCHC17, SNRNP40, FLRT3, AC133106.1, ENSG00000166272, OCLN,
ENSG00000276784, SNORA57, RPL22L1, MAN1C1, DGKA, STX18, ENSG00000197912, MTUS1-DT, MYOM1, LOC105369167, IVNS1ABP, CDH3-AS1, SLC35H1, CEP120, LRRC23, RNVU1-24, ENSG00000279815, SECISBP2L, ENSG00000273571, NFE2L1, AC231533.1, ALDH1B1, CSNK1G2, CDK4, RNU12,
HINT2, ENSG00000226747, TRDMT1, TAF7, ZDHHC18, AC008434.1, SSB, ENSG00000261886, GOSR2, BUD13, ENSG00000282988, NDUFB1, SNORA78, PDZK1, MRPL44, TMED1, PLXNB1, SELENOV, ATAD2, ENSG00000233806, BNIP3, TSTD3, NDRG2, ENSG00000258465, MYLK,
ARIH1, ENSG00000228293, ENSG00000280357, TNS2, ENSG00000249540, WNK1, RANBP1, ENSG00000257155, ZNF7, GATAD2B, MRPL2, MIF4GD-DT, FUS, KCTD5, APLP2, SNORA50C, SLC22A10, PSKH1, DLC1, CHD1, PER2, AL157400.5, BRD2, LOC124900291, ENSG00000256164,
ENSG00000198211, FKBP7, SASS6, TIMM10, RN7SL635P, MASTL, NSMCE4A, EHBP1L1, ENSG00000260669, LPAR6, ZCCHC7, PLEKHG2, GASK1B, APOC3, SERF2, ENSG00000227775, RREB1, LINC01484, SERPINC1, EIF2S1, AATBC, CCDC69, CPD, RPS6KA5, KANSL2,
B4GAT1-DT, LINC01144, ERCC6L2-AS1, CCDC66, CIB4, ENSG00000239911, DHX38, UBXN8, ZBBX, ENSG00000234761, NLGN3, TMEM256, ENSG00000264970, EOLA1-DT, VPS9D1, H2AC7, ATP5F1E, TBC1D22A, AL354956.1, IDH3B, ENSG00000167774, MRPS31P5, SLC12A6, MIR505, POM121C,
TMEM109, NUP98, SLC6A12, SLC39A5, ZNF426, AP001363.2, CPSF1, C2CD3, CFAP97D1, CLDN16, LRP4, SLC11A2, SLC35E1, GHR, CUEDC1, ENSG00000224366, SIKE1, AC005537.1, IARS1, PHLDB2, ENSG00000272916, HSPA1L, RANGRF, LOC124900247, HK1,
CXXC5, SMIM26, USP11, SYTL1, BMS1P4-AGAP5, ATP2B1, SLC12A9-AS1, UBR2, AC018521.2, CPNE2, LRP12, PRRG2, TAFA2, ST7-AS1, KCNIP2, UBC, CYP1B1-AS1, KRT15, DCAKD, AP2B1, NUCLEOLIN, STX16, ANKRD40, ZMPSTE24, SLC38A7,
SNX1, SSRP1, TRAPPC8, CNBD2, SLC45A4, STX5, DNAAF5, RPL7P44, GINS3, DPH1, FOXA2, RETREG3, WDR5B-DT, STK25, ESPN, AC012645.4, PCBP1, ENO1, UXS1, LINC02068, SQLE-DT, ADI1, UBL3, HSD17B2, WWTR1,
AP001458.1, CLPX, ENSG00000182621, KDF1, EIF3H, TMEM184B, ENTPD8, DBF4B, TMEM98, LOC124904154, CAMSAP2, RPL22, PLEKHM1, TMPRSS6, STK3, OLFM1, MRPL11, LOC107984643, ELOVL6, SNAP47, KARS1P2, IL11RA, H2AX, CBX3, NADK2,
TMEM143, ZRANB2-DT, OCRL, KLF11, ZZZ3, DROSHA, GGPS1, MEIOC, AL133520.1, MTNAP1, ENSG00000239944, DRC9, FNBP4, SLC7A11, GOT1, ENSG00000228816, MIR4422HG, SCARNA11, NOP9, TSPAN8, NECAB3, F10, ATP6V1G1, LMAN2, CFAP100,
MASP2, SYMPK, RPL17-C18orf32, COX8A, EXOC3L1, CPNE1, PSPH, GTF3C2-AS2, WDR45B, TRIM29, MRPS18C, CTTNBP2, CEBPA, CIDEC, SAXO1, ENSG00000231397, RDH10, MIR3613, PLEKHG5, RPP25L, EXOSC6, BRSK1, KAT5, AL157400.3, ENSG00000245958,
HK2, FRS3, MIR325HG, F10-AS1, AL139099.4, ENSG00000280132, ERLIN2, ENSG00000257800, HNRNPDL, SCAMP1-AS1, AL356488.2, MAP1A, ENSG00000259900, A1CF, MESD, AGL, FMOD, TBX15, CENPE, F2RL1, MEST, ABCB6, TOR1A, ZHX1, IL1RAP,
AMZ2, CHLSN, ENSG00000140650, CXXC4, ZC2HC1A, MEMO1, MAP3K13, KLHL20, WEE2-AS1, HSPE1-MOB4, ACAD10, GRAMD2B, LIN37, CERCAM, AC118553.1, ENSG00000224916, COMMD7, SH3RF2, G6PC3, ITPRIPL2, IRF9, TCEANC, GATAD2A, CAPZB, MRM1,
CIZ1, LRRC37A3, ENSG00000216721, HCG20, ZHX3, PTOV1-AS1, SDHB, PCK1, AURKA, WSB2, SYNE1, ENSG00000250299, HES1, SHB, TAF11, ENSG00000225640, ABHD5, ANKRD24, FAM193B, PSMB8, SLC12A5-AS1, DORIP1, ENSG00000237601, SNAP25-AS1, NETO2,
COX4I1, MRAS, DENND5B-AS1, C8orf82, RAD21, TMEM260, BCAN-AS2, AC233992.3, SERPINA6, ZKSCAN5, CSKMT, PEAK1, LUC7L2, C19orf44, PRR14L, PROSER1, GLIS2-AS1, AC013640.1, DEPDC5, PPARA, TTC39A, LRRC37B, ENSG00000229143, KIAA0753, NEK3,
NORAD, MFSD11, GPS2, TMEM134, LPGAT1-AS1, DPY19L1, MKRN2, PDSS1, FBF1, KNL1, ZHX1-C8orf76, PEX13, ZNF775, ACOT1, NSG2, PSMD6, CFAP97, CSRNP3, EDEM1, ZNF529-AS1, GBA1, MIR7-3HG, YTHDF2, MBNL1-AS1, ANAPC15,
ABHD16A, GLYATL1, APAF1, LARP4B, INPP5B, SETX, PDP1, HERC3, MLF2, TRAF3IP2-AS1, YPEL5, MVK, ACADSB, ENSG00000242154, SMG1P5, ZFP36, VPS53, LINC02482, YWHAEP7, DOP1A, TRA2B, COL4A3, AC008115.3, CXorf38, LOC122526780,
HIF1AN, DLG5, SATB2, ENSG00000275646, N4BP1, TMEM198, MIR1224, GNG5, ENSG00000188223, ZNF703, PDGFB, RHBG, KRIT1, SNORA6, PGBD1, AP001437.1, SLC38A11, DYDC2, JARID2, PGAM5, ENSG00000260914, PCSK1N, ENSG00000276470, ZNF69, TBCD,
ACTR3C, SPRYD3, SFXN3, LTBP4, SRRT, TMC6, ENSG00000259738, AC073957.1, BCL9L, ENSG00000279865, POLR1HASP, LINC03064, HDGF, MIR4512, SLFN12, AC004771.4, FAM76B, PTDSS2, WDR53, SMG1P3, AC015912.3, ENSG00000260285, ALG10, SOCS2, SYVN1

Factor: ZNF652 (zinc finger protein 652)
